microRNA set: GO0005667 transcription factor complex
Species: Mus musculus
Database: miEAA, miRWalk GO mature

microRNAs (87):
mmu-miR-425-5p, mmu-miR-200b-3p, mmu-miR-19b-3p, mmu-miR-126a-3p, mmu-miR-142a-3p, mmu-miR-34c-5p, mmu-mir-137, mmu-miR-219a-5p, mmu-miR-137-3p, mmu-miR-486a-5p, mmu-miR-16-5p, mmu-miR-15a-5p, mmu-miR-103-3p, mmu-miR-30c-5p, mmu-miR-324-3p, mmu-miR-132-3p, mmu-miR-26a-5p, mmu-miR-363-3p, mmu-miR-149-5p, mmu-miR-218-5p, mmu-miR-2861, mmu-miR-211-5p, mmu-miR-200a-3p, mmu-miR-128-3p, mmu-miR-471-5p,
mmu-miR-34a-5p, mmu-miR-200c-3p, mmu-miR-326-3p, mmu-miR-153-3p, mmu-miR-92a-3p, mmu-miR-133a-3p, mmu-miR-140-5p, mmu-miR-23a-3p, mmu-miR-375-3p, mmu-miR-26b-5p, mmu-miR-141-3p, mmu-miR-122-5p, mmu-miR-301b-3p, mmu-miR-541-5p, mmu-miR-451a, mmu-miR-24-3p, mmu-miR-181a-5p, mmu-miR-125b-5p, mmu-miR-17-5p, mmu-miR-27b-3p, mmu-miR-199a-3p, mmu-let-7a-5p, mmu-miR-429-3p, mmu-let-7b-5p, mmu-miR-297a-5p,
mmu-miR-494-3p, mmu-miR-34b-5p, mmu-miR-206-3p, mmu-miR-18a-5p, mmu-miR-204-5p, mmu-miR-470-5p, mmu-miR-190a-5p, mmu-miR-203-3p, mmu-miR-135a-5p, mmu-miR-449a-5p, mmu-miR-155-5p, mmu-miR-30e-5p, mmu-miR-210-3p, mmu-miR-29a-3p, mmu-miR-1a-3p, mmu-miR-223-3p, mmu-let-7c-5p, mmu-miR-335-5p, mmu-mir-132, mmu-miR-9-5p, mmu-miR-126a-5p, mmu-miR-134-5p, mmu-miR-139-5p, mmu-miR-455-3p, mmu-miR-758-3p,
mmu-miR-124-3p, mmu-miR-338-3p, mmu-miR-362-5p, mmu-miR-136-5p, mmu-miR-7b-5p, mmu-miR-29c-3p, mmu-miR-217-5p, mmu-miR-145a-5p, mmu-miR-29b-3p, mmu-miR-340-5p, mmu-miR-205-5p, mmu-miR-23b-3p
